Organism: Schizosaccharomyces pombe
Source: Gene Ontology annotations
Aspect: molecular function
Evidence codes: IBA biological aspect of ancestor; IDA direct assay

Genes annotated directly (1):
- prp16: enables, IDA PMID:30810475; IBA

GO term: 3'-5' RNA helicase activity
Unwinding of an RNA helix in the 3' to 5' direction, driven by ATP hydrolysis.
Identifier: GO:0034458
Synonyms: 3' to 5' RNA helicase activity; ATP-dependent 3' to 5' RNA helicase activity; ATP-dependent 3'-5' RNA helicase activity
Parent terms: is a RNA helicase activity
